oculocerebrorenal syndrome
Danio rerio, Alliance of Genome Resources disease annotations

A syndrome that has material basis in mutation in the OCRL gene on chromosome Xq26 and that is characterized by hydrophthalmia, cataract, mental retardation, vitamin D-resistant rickets, amino aciduria, and reduced ammonia production by the kidney.

Identifier: DOID:1056
Synonyms: cerebro oculo renal syndrome; cerebrooculorenal syndrome; Lowe Bickel syndrome; Lowe disease; Lowe oculocerebrorenal syndrome; Lowe syndrome
Parent terms: is a X-linked recessive disease; is a syndrome; is a renal tubular transport disease; is a Metabolic Brain Diseases, Inborn; is a Amino Acid Transport Disorders, Inborn; is a Multiple Abnormalities
Child terms with annotated genes: renal hypomagnesemia 5 with ocular involvement (1)
Evidence codes: IEA electronic annotation; TAS traceable author statement

Associated genes (1):
- ocrl (OCRL inositol polyphosphate-5-phosphatase): implicated, TAS PMID:22228094; TAS PMID:31676724; TAS (umc5Tg) PMID:22210625; 4 more | implicated via orthology, IEA based on OCRL (Hsa), Ocrl (Mmu)

Further genes annotated to more specific terms (1):
cldn19
